# abnormal circulating phospholipid level

Organism: Mus musculus
Source: Mouse Genome Informatics, Mammalian Phenotype annotations of single-gene genotypes

any anomaly in the concentration in the blood of the fat derivatives in which one fatty acid has been replaced by a phosphate group

Genes whose perturbation gives this phenotype (6):
- Abca1 (ATP-binding cassette, sub-family A member 1): Abca1<tm1Jdm>/Abca1<tm1Jdm> PMID:10760292; Abca1<tm1Jdm>/Abca1<+> PMID:10760292; Abca1<tm1.1Jp>/Abca1<tm1.1Jp> PMID:15841208
- Lcat (lecithin cholesterol acyltransferase): Lcat<tm1Nsa>/Lcat<tm1Nsa> PMID:11278414
- Lipc (lipase C, hepatic type): Lipc<tm1Unc>/Lipc<tm1Unc> PMID:7852377
- Nphp3 (nephronophthisis 3 (adolescent)): Nphp3<pcy>/Nphp3<pcy> PMID:1385849
- Pex1 (peroxisomal biogenesis factor 1): Pex1<tm1.1Sjms>/Pex1<tm1.1Sjms> PMID:24503136
- Txnip (thioredoxin interacting protein): Txnip<tm1Jjy>/Txnip<tm1Jjy> PMID:16254043

Further genes annotated to more specific terms (15):
- Osbpl8 (oxysterol binding protein-like 8)
- Dhtkd1 (dehydrogenase E1 and transketolase domain containing 1)
- Nr1h4 (nuclear receptor subfamily 1, group H, member 4)
- Scarb1 (scavenger receptor class B, member 1)
- Apoe (apolipoprotein E)
- Lipg (lipase G, endothelial type)
- Mpzl3 (myelin protein zero-like 3)
- Lpl (lipoprotein lipase)
- Ces1g (carboxylesterase 1G)
- Maf1 (MAF1 homolog, negative regulator of RNA polymerase III)
- C3ar1 (complement component 3a receptor 1)
- Ilrun (inflammation and lipid regulator with UBA-like and NBR1-like domains)
- Apoa1 (apolipoprotein A-I)
- Acot12 (acyl-CoA thioesterase 12)
- Bhmt (betaine-homocysteine methyltransferase)

Identifier: MP:0006084
Parent terms: is a abnormal circulating lipid level; is a abnormal phospholipid level
Child terms with annotated genes: increased circulating phospholipid level (9); decreased circulating phospholipid level (6)
